ZNF248 (zinc finger protein 248)
Homo sapiens, ChEA3 tissue library, cervix

Content: genes co-expressed with the factor in samples of this tissue

Co-expressed genes (300):
PRPF39 WDR11 TTC14 DDX17 RCOR3 SNX13 TIA1 PAXBP1 WDR19 ANAPC4 PLEKHA8 REV1 SLC25A36 TARBP1 CH17-258A22.4 NKTR OTUD3 CPSF6 FNBP4 MPDZ TRAF5 PRP4K PTAR1 ALG10B ACAD11
ANAPC5 ZNF572 ZKSCAN8 CREBZF SETD6 SLC5A3 NR2C1 FHIP2A DYNC1LI2 DMXL1 PTCD3 RBM12B MSANTD2 WDR35 LUC7L3 ZBED5 FAM76B ZFP62 VWDE MON2 ZNF300 RNPC3 ACKR4 BRWD1 ZC3H11A
ZMYM2 ENTPD4 VPS13A PTPN4 ATM ZNF621 ZNF623 HECTD2 FBXO9 RP11-192M23.1 LRP6 TEX56P TAS2R14 PANK3 BIRC6 ZNF449 CCAR1 USP34 ATR TAS2R20 FAM219B MSL1 ZBTB37 ETAA1 CEP295
TTC21B MRE11 CHD9 ZBTB26 KLHDC2 WDR33 NR2C2 SACS BTAF1 DOP1A ASB14 SLC25A27 CCT6A3P NUDT13 CCDC93 DGKE YTHDC2 SENP6 RBM6 RP11-1070B7.3 ZNF451 TMTC4 RRAGB RP11-568G11.4 SLC11A2
TCERG1 FZD4 SRSF11 CTAGE7P DMTF1 RBAK TAF1D ANKRD20A8P ZNF207 RMP64 SMCHD1 MTERF2 TUT4 PEX1 RANBP2 ZDHHC23 RP11-474D14.2 FZD3 DENND11 ANKRD36 MBTD1 MED23 ARGLU1 PRTG RBM26
NTAN1P2 ACAD8 DDX5 SREK1 FRA10AC1 CRYGS U2SURP CEP120 MCM9 THOC1 AC026348.1 NUFIP2 ZNF195 TRPM7 AHSA2P MTX3 ZNF678 UBR5 CASD1 DNM1L THOC2 GOLGB1 HP1BP3 GGNBP2 SHPRH
MLH3 SLC4A7 ETNK1 ZDBF2 RP11-241F15.1 MPHOSPH9 CDCA7 PRPF40A TAS2R15P MFSD8 PNISR AC013267.1 ZDHHC17 SCO1 PHOSPHO2 PHF3 CRYZP1 KNTC1 RNF169 SPIN3 HEMK2 ARHGAP21 BLTP1 C2CD5 HNRNPH1
IFT80 MAT2A USP45 RGPD8 PRR14L NAPB PURA PHIP XPO4 EZH1 TSC1 NLK TLL1 KIAA0753 ADAT2 RANBP6 CH17-64J14.4 ZGRF1 ZNF84 PIK3C2A SLC35F5 RBL2 NEU3 RP11-474L23.3 AC064850.4
LRIG3 CSPP1 EIF4A2 CEP290 CBR4 RP11-573D15.1 ZNF81 TTC17 TPP2 OGA CCT6A2P TAS2R63P RP11-573M3.3 ZBTB5 NAA25 FBXL4 CFAP44 UBE2G2 CD46 CAPRIN2 SCML2 DCAF8 TAS2R31 DNAJC10 AHCTF1
PDE7A LCORL RP11-107K17.2 CEP57 DHX15 SPICE1 IFT172 MRPS25 RBM5 LMBR1 OR7E162P PTPDC1 TLCD4-RWDD3 RP11-210N13.1 ZRANB2 PCNX1 SCML1 ZBTB33 ZNF266 MKLN1 USP24 INVS CCDC66 UBN2 AC024937.6
SHOX2 CCDC14 NHLRC2 EFCAB7 AC024560.3 PHB1P9 RLIM PJVK ZNF37A HNRNPDL ERCC6L2 USP47 CAPN7 SAMD8 ZFC3H1 RP11-619A10.1 AL354822.1 RP11-175P13.3 EPM2AIP1 ZNF767P SNAP25 NAPEPLD RP11-123N4.4 ZNF189 PUS7L
DST FMNL2 PDCD2 SUGP2 S100PBP UBR2 ZSCAN29 SLF1 KLHL31 ZBTB34 ZBTB44 MATR3 SUPT20H DDX42 HNRNPU ERCC3 TAS2R50 METTL3 LPIN1 RNF138P1 HERC2P2 TMEM161B MSANTD4 POTEF DNA2
